Organism: Homo sapiens
Source: ChEA3 tissue library, other lower GI
Content: genes co-expressed with the factor in samples of this tissue

Co-expressed genes (300):
FBXO11, CDC50A, DDX3X, WDR26, CDV3, ETV3, BNIP2, PRKAR1A, SDCBP, PPP3R1, YWHAZ, PPP4R3B, IPO7, BZW1, CMAHP, RAP2A, DDX6, HHEX, TNKS2, STK38L, RNF145, PPP3CB, DYNC1LI2, SEL1L, AGPS,
ZFAND5, FLI1, FBXW2, ZDHHC17, PCMTD2, ACTR2, PJA2, CAPZA1, HS2ST1, WSB1, RABGGTB, RNF139, PURB, UBXN7, LEMD3, RANBP6, RB1, SLC22A15, FMR1, LNPEP, DPP8, QKI, INTS6L, PUM2, SMARCA5,
PTPN11, MBTD1, MCL1, CNOT6, G3BP2, ZNF655, OGA, GABPA, PITPNB, AZIN1, FEM1B, IREB2, MTMR6, APAF1, RAP1B, FAM20B, PICALM, EDEM3, YES1, FAM8A1, TMEM123, MAP3K2, NUFIP2, TMED7, IL33,
C2CD5, SRSF1, TBC1D15, DCK, CD46, SMIM13, KCTD9, CGGBP1, SLC25A46, EVI2B, CSGALNACT2, UBA6, PDCD6IP, KBTBD2, TBCEL, SERINC1, BMI1, ARHGEF6, PPP1CB, STT3B, GPCPD1, ZNF770, HNRNPU, ADAM10, PAIP1,
ACTR3, ATAD1, POLR2B, RP11-488L18.4, KIF5B, PTPN12, GNA13, SH3GLB1, DNAJB4, UBA5, CD47, ZBTB33, LRRC70, NAA30, MFSD1, USP12, CYYR1, TOP2B, TTC14, PRKAA1, FBXL3, YWHAG, SEPTIN10, CREBZF, ZMYND11,
UBE2D3, MIS12, G3BP1, CCNJ, SPAG9, UBQLN1, LBR, GOLGA8N, AFF1, HNRNPK, PHF10, SLC7A6, AGL, CNOT6L, STRN, TRAF5, SRSF10, ZBTB26, MBNL1, DNAJC25-GNG10, ZNF24, JAK2, ARF6, SEPTIN7, CBFB,
TMED2, ARPP19, ZC3H7A, INSIG2, ZNF25, SPCS3, CLDN12, HYCC1, MYCT1, CDKN1B, FBXO30, PAN3, CEP120, NEK7, PPP4R3A, ZFP91, SLC25A36, P2RY13, AGO4, TMX3, FAM13B, TOMM70, YME1L1, CYP7B1, RBM27,
HP1BP3, RAB12, ZNF12, CSDE1, HNRNPA3, KLHL9, STXBP3, NUP50, LANCL1, PTBP3, SEPTIN2, SLC19A2, FAR1, HSPE1-MOB4, DDHD2, CREBL2, YAP1, ETNK1, ITGB1, DCUN1D1, YOD1, PAFAH1B1, UHMK1, TWF1, HECA,
TBK1, GRSF1, CHUK, ZBTB1, MARCHF5, GPR34, SCYL2, STAG2, SNX14, ZNF700, NUP58, ZXDB, NFYA, HIPK1, IPO8, CEPT1, ABCE1, FCHSD2, BTBD1, RASA2, NRAS, ZC3H12C, CDC42, ADAM17, BPNT2,
ADGRL4, RAB8B, BCLAF1, FBXO3, VPS26A, RP2, BIRC2, PDE7A, CD200R1, MYSM1, PRKD3, DCUN1D4, ZDHHC20, SLC71A1, OSBPL8, ITCH, DESI2, INTS2, CCR2, YPEL2, CCDC50, PPTC7, RBMS1, CALM2, FOXN2,
ZNF33A, YWHAQ, OTUD1, TBC1D9, WDR36, LYSMD3, SYNCRIP, RNF146, RNF11, SCOC, MOB1B, FHIP2A, KDM7A, TMED8, YTHDC2, HSP90B1, PNRC2, RAD23B, MEGF9, RNF38, BRAF, NCOA3, MICU2, SOCS4, GOLGA8J,
ABHD13, NDFIP1, PIK3CA, RAB5A, ELF1, SIRT1, UBE2E1, USPL1, MARCHF7, PTAR1, MTX3, OSBPL11, CMTM6, CLIC4, USO1, GPR174, RRM2B, ZMPSTE24, ARMCX3, SFPQ, CPNE3, ATP11C, CTSO, MFAP3, SLC36A4

Transcription factor: ETS1 (ETS proto-oncogene 1, transcription factor)
